Organism: Mus musculus
Source: Mouse Genome Informatics, Mammalian Phenotype annotations of single-gene genotypes

Genes whose perturbation gives this phenotype (51):
- Tmem70 (transmembrane protein 70): Tmem70<tm1a(KOMP)Wtsi>/Tmem70<tm1a(KOMP)Wtsi> PMID:28173120
- Ubiad1 (UbiA prenyltransferase domain containing 1): Ubiad1<em1Wwk>/Ubiad1<em1Wwk> PMID:29977031
- Hprt1 (hypoxanthine phosphoribosyltransferase 1): Hprt1<tm1(ACTB-Opa1)Lsc>/Y PMID:24055366
- Muc2 (mucin 2): Muc2<wnn>/Muc2<wnn> PMID:18318598; Muc2<eey>/Muc2<eey> PMID:18318598
- Lrrk2 (leucine-rich repeat kinase 2): Lrrk2<tm1.1Hlme>/Lrrk2<tm1.1Hlme> PMID:25836420; Lrrk2<tm1.1Hlme>/Lrrk2<+> PMID:25836420
- Adgrg6 (adhesion G protein-coupled receptor G6): Adgrg6<tm1Taki>/Adgrg6<tm1Taki> PMID:24082093
- Pla2g6 (phospholipase A2, group VI): Pla2g6<tm1Tsu>/Pla2g6<tm1Tsu> PMID:21813701; Pla2g6<tm1.1Hlw>/Pla2g6<tm1.1Hlw> PMID:30088174
- Tk2 (thymidine kinase 2, mitochondrial): Tk2<tm1Anka>/Tk2<tm1Anka> PMID:18434326
- Dguok (deoxyguanosine kinase): Dguok<tm1.1Anka>/Dguok<tm1.1Anka> PMID:31127938
- Tulp2 (TUB like protein 2): Tulp2<em1Huizh>/Tulp2<em1Huizh> PMID:33763418
- Bcs1l (BCS1 homolog, ubiquinol-cytochrome c reductase complex chaperone): Bcs1l<tm1.1Levp>/Bcs1l<tm1.1Levp> PMID:28424480
- Atpaf1 (ATP synthase mitochondrial F1 complex assembly factor 1): Atpaf1<em1Cya>/Atpaf1<em1Cya> PMID:34375736
- Fbxo24 (F-box protein 24): Fbxo24<em1Syu>/Fbxo24<em1Syu> PMID:38470475
- Abcg2 (ATP binding cassette subfamily G member 2 (Junior blood group)): Abcg2<tm1.1Ssf>/Abcg2<tm1.1Ssf> PMID:23954234
- Acad8 (acyl-Coenzyme A dehydrogenase family, member 8): Acad8<m1Ytc>/Acad8<m1Ytc> PMID:21659959
- Parl (presenilin associated, rhomboid-like): Parl<tm1.1Bdes>/Parl<tm1.1Bdes> PMID:30578322
- Tmprss12 (transmembrane (C-terminal) protease, serine 12): Tmprss12<em1Huizh>/Tmprss12<em1Huizh> PMID:35547804
- Pex13 (peroxisomal biogenesis factor 13): Pex13<tm1.1Crne>/Pex13<tm1.1Crne> PMID:12897163
- Mrps22 (mitochondrial ribosomal protein S22): Mrps22<tm1.1(KOMP)Vlcg>/Mrps22<tm1.1(KOMP)Vlcg> PMID:32376682
- Ndufs4 (NADH:ubiquinone oxidoreductase core subunit S4): Ndufs4<tm1.1Rpa>/Ndufs4<tm1.1Rpa> PMID:20534480
- Mrpl22 (mitochondrial ribosomal protein L22): Mrpl22<tm1b(KOMP)Mbp>/Mrpl22<tm1b(KOMP)Mbp> PMID:32376682
- Pgam5 (phosphoglycerate mutase family member 5): Pgam5<tm1a(EUCOMM)Wtsi>/Pgam5<tm1a(EUCOMM)Wtsi> PMID:25222142
- Hacd2 (3-hydroxyacyl-CoA dehydratase 2): Hacd2<tm1b(EUCOMM)Hmgu>/Hacd2<tm1b(EUCOMM)Hmgu> PMID:36693621
- Htra2 (HtrA serine peptidase 2): Htra2<tm1.2Hohj>/Htra2<tm1.2Hohj> PMID:25531304
- Ptcd1 (pentatricopeptide repeat domain 1): Ptcd1<tm1(KOMP)Vlcg>/Ptcd1<+> PMID:28835921
- Prss55 (serine protease 55): Prss55<em1Huizh>/Prss55<em1Huizh> PMID:33417308
- Mrps18c (mitochondrial ribosomal protein S18C): Mrps18c<tm1.1(KOMP)Vlcg>/Mrps18c<tm1.1(KOMP)Vlcg> PMID:32376682
- Ndufa13 (NADH:ubiquinone oxidoreductase subunit A13): Ndufa13<tm1Xc>/Ndufa13<tm1Xc> PMID:15367666
- Cisd2 (CDGSH iron sulfur domain 2): Cisd2<Gt(XS0445)Wtsi>/Cisd2<Gt(XS0445)Wtsi> PMID:22343142
- Hgsnat (heparan-alpha-glucosaminide N-acetyltransferase): Hgsnat<tm1a(EUCOMM)Wtsi>/Hgsnat<tm1a(EUCOMM)Wtsi> PMID:27491071
- Mrpl3 (mitochondrial ribosomal protein L3): Mrpl3<em1(IMPC)J>/Mrpl3<em1(IMPC)J> PMID:32376682
- Chdh (choline dehydrogenase): Chdh<tm1Zei>/Chdh<tm1Zei> PMID:20371614
- mt-Tl1 (tRNA leucine 1, mitochondrial): mt-Tl1<m1Jiha> PMID:35998911
- Npc1 (NPC intracellular cholesterol transporter 1): Npc1<m1N>/Npc1<m1N> PMID:15644330
- Afg3l2 (AFG3-like AAA ATPase 2): Afg3l2<Emv66>/Afg3l2<+> PMID:19625515
- Noa1 (nitric oxide associated 1): Noa1<tm1Tze>/Noa1<tm1Tze> PMID:21118999
- Slc25a48 (solute carrier family 25, member 48): Slc25a48<em1(IMPC)J>/Slc25a48<em1(IMPC)J> PMID:39111307
- Hoxa11os (homeobox A11, opposite strand): Hoxa11os<em1Kaf>/Hoxa11os<em1Kaf> PMID:37494932
- Cd44 (CD44 antigen): Cd44<tm1Mak>/Cd44<tm1Mak> PMID:15126101
- Slc8a1 (solute carrier family 8 (sodium/calcium exchanger), member 1): Slc8a1<tm1Yin>/Slc8a1<tm1Yin> PMID:12781968
- Mrpl44 (mitochondrial ribosomal protein L44): Mrpl44<em1(IMPC)J>/Mrpl44<em1(IMPC)J> PMID:32376682
- Chchd10 (coiled-coil-helix-coiled-coil-helix domain containing 10): Chchd10<em8Lutzy>/Chchd10<+> PMID:30877432; Chchd10<em3Dpn>/Chchd10<em3Dpn> PMID:35700042
- Bmi1 (Bmi1 proto-oncogene, polycomb ring finger): Bmi1<tm1Brn>/Bmi1<tm1Brn> PMID:30906217
- Vcp (valosin containing protein): Vcp<tm1Itl>/Vcp<tm1Itl> PMID:23029473
- Mpv17 (MpV17 mitochondrial inner membrane protein): Mpv17/Mpv17 PMID:18818194
- Mss51 (MSS51 mitochondrial translational activator): Mss51<tm1(KOMP)Vlcg>/Mss51<tm1(KOMP)Vlcg> PMID:29913553
- Dnm2 (dynamin 2): Dnm2<tm4.1Ics>/Dnm2<+> PMID:32809972
- Immt (inner membrane protein, mitochondrial): Immt<Gt(AW0256)Wtsi>/Immt<+> PMID:36974636
- Pex1 (peroxisomal biogenesis factor 1): Pex1<tm1.1Hrw>/Pex1<tm1.1Hrw> PMID:31207289
- Gfer (growth factor, augmenter of liver regeneration): Gfer<tm1(KOMP)Mbp>/Gfer<+> PMID:25977511
- Cdk5rap1 (CDK5 regulatory subunit associated protein 1): Cdk5rap1<tm1.2Tomik>/Cdk5rap1<tm1.2Tomik> PMID:25738458

Further genes annotated to more specific terms (17):
- Rangrf (RAN guanine nucleotide release factor)
- Rnaseh1 (ribonuclease H1)
- Hspd1 (heat shock protein 1 (chaperonin))
- Chchd2 (coiled-coil-helix-coiled-coil-helix domain containing 2)
- Gt(ROSA)26Sor (gene trap ROSA 26, Philippe Soriano)
- Zfp516 (zinc finger protein 516)
- Tyk2 (tyrosine kinase 2)
- Pten (phosphatase and tensin homolog)
- Wdr81 (WD repeat domain 81)
- Sod1 (superoxide dismutase 1, soluble)
- Clpp (caseinolytic mitochondrial matrix peptidase proteolytic subunit)
- Ak2 (adenylate kinase 2)
- Tfam (transcription factor A, mitochondrial)
- Hat1 (histone aminotransferase 1)
- Polg2 (polymerase (DNA directed), gamma 2, accessory subunit)
- Opa1 (OPA1, mitochondrial dynamin like GTPase)
- Dnajc11 (DnaJ heat shock protein family (Hsp40) member C11)

Phenotype: abnormal mitochondrial crista morphology
Any of the inward folds of the mitochondrial inner membrane; crista number, extent, and shape differ in mitochondria from different tissues and organisms; crista appear to be devices for increasing the surface area of the mitochondrial inner membrane, where the enzymes of electron transport and oxidative phosphorylation are found; the shape can vary with the respiratory state of the mitochondria
Identifier: MP:0011635
Synonyms: abnormal mitochondrial cristae morphology
Parent terms: is a abnormal mitochondrial inner membrane morphology
Child terms with annotated genes: disorganized mitochondrial cristae (18)
